Organism: Homo sapiens
Source: Gene Ontology annotations
Aspect: biological process
Evidence codes: IBA biological aspect of ancestor; ISS sequence or structural similarity

Genes annotated directly (2):
- MYO6 (myosin VI): involved in, IBA
- USH1C (USH1 protein network component harmonin): involved in, ISS

Further genes annotated to more specific terms (15):
ANKRD24 CLRN2 JAG2 KCNQ1 LRTOMT MYO3B PAFAH1B1 PDZD7 PLS1 REST SLC4A7 SOD1 STRC TPRN WHRN

GO term: inner ear auditory receptor cell differentiation
The process in which a relatively unspecialized inner cell acquires specialized features of an auditory hair cell.
Identifier: GO:0042491
Synonyms: auditory hair cell differentiation
Parent terms: is a hair cell differentiation; is a inner ear receptor cell differentiation
Child terms with annotated genes: auditory receptor cell fate commitment (1); auditory receptor cell development (14)
